# BL6599 (FBXW7)

Organism: Homo sapiens
Source: Harmonizome dataset NURSA Protein Complexes
Set type: protein complex
Association: protein-protein complex associations by identification of protein in complex recovered using IP-MS
Measurement: protein complex by immuno-precipitation followed by mass spectrometry

Genes (120):
ACTG1 ACTL6A AKAP8L ARHGEF17 ARID1A C4B CCAR2 CCDC86 CCDC97 CD2BP2 CDC5L CMAS CUL1 CUL4A CUX1 DDX17 DHX15 DMAP1 DPF2 DPP9 EBNA1BP2 EEF1A1 EXOSC5 FBXW7 FHL3
FLNA FLNB FRYL GARIN5B GATAD2B GEMIN5 GTF2I H1-6 HDAC1 HDAC3 HNRNPU HPS6 HSD17B4 HSPA1B HSPA1L HSPA2 HSPA5 HSPA6 HSPA8 HSPB1 HSPD1 ICE1 ICE2 KDM1A LMNA
MCM2 MDC1 MED12 MTSS2 NCOR1 NPM1 NUMA1 OR6Q1 PBRM1 PFAS POLR1A POLR1B POLR1C POLR1E POLR1F POLR2E RAB3IP RAD21 RBBP7 RBM17 RCOR1 RFC4 RPL7 RPL8 RPLP0
RPS2 RPS8 RUVBL1 RUVBL2 SEC31A SEMA3E SF3A1 SF3A3 SF3B1 SF3B2 SF3B3 SF3B4 SMARCA2 SMARCA4 SMARCB1 SMARCC1 SMARCC2 SMARCD1 SMARCD2 SMARCE1 SMC1A SMC3 SNRPA1 SNX33 STAT3
TAF1L TBL1XR1 TBL1Y TCOF1 TOP2A TSC1 TSC2 TTC27 TUBA1C TUBA3E TUBB TUBB2A TUBB4B TUBB6 U2AF2 UBQLN4 VIM WAPL ZMYM2 ZMYM3
